Compounds and their targets, DGIdb
Organism: Homo sapiens

VARESPLADIB: PLA2G2A (inhibitor; ChEMBL, GuideToPharmacology, TdgClinicalTrial); PLA2G5 (TdgClinicalTrial); PLA2G10 (TdgClinicalTrial)
VARESPLADIB METHYL: PLA2G2A (inhibitor; ChEMBL, TTD); PLA2G10 (inhibitor; ChEMBL); PLA2G5 (inhibitor; ChEMBL)
KH064: PLA2G2A (inhibitor; GuideToPharmacology)
MRX-6: PLA2G3 (TdgClinicalTrial); PLA2G1B (TTD)
CONTEZOLID ACEFOSAMIL (PARENT): PLA2G3 (TdgClinicalTrial); PLA2G1B (TTD)
Pyrazolones: PLA2G4A (PharmGKB); PLCG1 (PharmGKB); TNFRSF11A (PharmGKB)
propionic acid derivatives: PLA2G4A (PharmGKB); PLCG1 (PharmGKB); TNFRSF11A (PharmGKB)
FLURANDRENOLIDE: PLA2G4A (TEND); AR (DTC); NR3C1 (agonist; ChEMBL, TdgClinicalTrial)
GIRIPLADIB: PLA2G4A (inhibitor; ChEMBL)
COMPOUND 57 [PMID: 16610804]: PLA2G4A (inhibitor; GuideToPharmacology)
GSK-2647544: PLA2G7 (TTD)
Bicyclic pyrimidine derivative 2: PLA2G7 (TTD)
DARAPLADIB: PLA2G7 (inhibitor; ChEMBL, GuideToPharmacology, TdgClinicalTrial)
COMPOUND 37 [PMID: 29193967]: PLA2G7 (inhibitor; GuideToPharmacology)
(S)-23 [PMID: 27933945]: PLA2G7 (inhibitor; GuideToPharmacology)
PMID18163548C4: PLAU (TTD)
Pro-urokinase: PLAU (TTD)
HTU-PA: PLAU (TTD)
PAI-1: PLAU (TTD)
SARUPLASE: PLAU (TTD)
AMEDIPLASE: PLAU (TTD); PLG (activator; ChEMBL, TdgClinicalTrial)
MRX-801: PLAU (TdgClinicalTrial)
COMPOUND 4 [PMID: 18163548]: PLAU (inhibitor; GuideToPharmacology)
UK-356202: PLAU (inhibitor; GuideToPharmacology, TTD)
UPAMOSTAT: PLAU (inhibitor; GuideToPharmacology, TTD, TdgClinicalTrial)
RECOMBINANT INTERFERON GAMMA: PLAUR (NCI)
DIPHTHERIA TOXIN: PLAUR (NCI)
RECOMBINANT HUMAN MONOCYTE CHEMOATTRACTANT PROTEIN-2: PLAUR (NCI)
αβ-METHYLENEADP: PLCG1 (DTC); KDM4A (DTC); NT5E (inhibitor; GuideToPharmacology)
CCT129957: PLCG2 (inhibitor; GuideToPharmacology)
US9127005, P2B: PLD1 (TTD)
ML272: PLD1 (TTD)
US9453017, 1: PLD1 (TTD)
US9453017, 2: PLD1 (TTD)
US9127005, P0L: PLD1 (TTD)
US9127005, P2C: PLD1 (TTD)
FIPI: PLD1 (inhibitor; GuideToPharmacology); PLD2 (inhibitor; GuideToPharmacology)
COMPOUND 69 [PMID: 19136975]: PLD1 (inhibitor; GuideToPharmacology); PLD2 (inhibitor; GuideToPharmacology)
HALOPEMIDE: PLD2 (DTC); PLD1 (DTC)
ADP-RIBOSYLATION FACTOR 1: PLD2 (activator; GuideToPharmacology)
